# cuprous ion binding

Organism: Gallus gallus
Source: Gene Ontology annotations
Aspect: molecular function
Evidence codes: IBA biological aspect of ancestor; IEA electronic annotation

Binding to a cuprous ion, copper(1+).

Genes annotated directly (4):
- ATP7A (ATPase, Cu++ transporting, alpha polypeptide): enables, IEA
- PARK7 (Parkinsonism associated deglycase): enables, IEA
- SNCB (synuclein beta): enables, IBA; IEA
- SNCG (synuclein gamma): enables, IBA

Identifier: GO:1903136
Synonyms: copper(1+) binding; Cu(+) binding; Cu(I) binding
Parent terms: is a copper ion binding
